peptide-lysine-N-acetyltransferase activity (GO:0061733)
Drosophila melanogaster, FlyEnrichr library GO Molecular Function 2018

Set type: genes annotated to a Gene Ontology molecular function

Genes (47):
- Ada1-1 (transcriptional Adaptor 1-1)
- Ada1-2 (transcriptional Adaptor 1-2)
- Ada2a (transcriptional Adaptor 2a)
- Ada2b (transcriptional Adaptor 2b)
- Ada3 (transcriptional Adaptor 3)
- Atac1 (Ada2a-containing complex component 1)
- Atac2 (Ada2a-containing complex component 2)
- Atac3 (Ada2a-containing complex component 3)
- Atat (alpha-tubulin acetylase)
- CG1894 (uncharacterized protein)
- CG8677 (uncharacterized protein)
- chm (chameau)
- Chrac-14 (Chromatin accessibility complex 14kD protein)
- D12 (D12)
- d4 (d4)
- dom (domino)
- E(Pc) (Enhancer of Polycomb)
- e(y)3 (enhancer of yellow 3)
- Elp4 (Elongator complex protein 4)
- enok (enoki mushroom)
- Gas41 (Gas41)
- Gcn5 (Gcn5 acetyltransferase)
- Hcf (Host cell factor)
- Ing3 (Inhibitor of growth family, member 3)
- lky (leaky)
- mof (males absent on the first)
- MRG15 (MORF-related gene 15)
- Naa60 (N(alpha)-acetyltransferase 60)
- NC2beta (Negative Cofactor 2beta)
- nej (nejire)
- Nipped-A (Nipped-A)
- Polr2D (RNA polymerase II subunit D)
- pont (pontin)
- Rcd1 (Reduction in Cnn dots 1)
- rept (reptin)
- Sgf29 (SAGA-associated factor 29kDa)
- Spt3 (Spt3)
- Spt7 (Spt7)
- Taf1 (TBP-associated factor 1)
- Taf10b (TBP-associated factor 10b)
- Taf12 (TBP-associated factor 12)
- Taf9 (TBP-associated factor 9)
- Tip60 (Tat interactive protein 60kDa)
- tth (toothrin)
- wda (will decrease acetylation)
- wds (will die slowly)
- YL-1 (YL-1)
